Organism: Homo sapiens
Source: GenCC gene-disease validity submissions

Genes (1):
- SMCHD1 (structural maintenance of chromosomes flexible hinge domain containing 1): strong (autosomal dominant, Ambry Genetics); definitive (autosomal dominant, ClinGen) PMID:28067909 PMID:28067911; strong (autosomal dominant, Illumina) PMID:28067909 PMID:28067911; strong (autosomal dominant, Labcorp Genetics (formerly Invitae)) PMID:28067909 PMID:28067911; 2 more

Disease: arhinia, choanal atresia, and microphthalmia
Identifier: MONDO:0011323
